Gene list: EPHA1
Species: Homo sapiens
Database: Harmonizome dataset KEA Substrates of Kinases
Description: EPH receptor A1. This gene belongs to the ephrin receptor subfamily of the protein-tyrosine kinase family. EPH and EPH-related receptors have been implicated in mediating developmental events, particularly in the nervous system. Receptors in the EPH subfamily typically have a single kinase domain and an extracellular region containing a Cys-rich domain and 2 fibronectin type III repeats. The ephrin receptors are divided into 2 groups based on the similarity of their extracellular domain sequences and their affinities for binding ephrin-A and ephrin-B ligands. This gene is expressed in some human cancer cell lines and has been implicated in carcinogenesis. [provided by RefSeq, Jul 2008] (NCBI Entrez Gene Database, 2041)
Link: http://www.ncbi.nlm.nih.gov/gene/2041
Set type: kinase
Association: substrate-kinase associations from low-throughput or high-throughput phosphoproteomics data
Measurement: association by data aggregation

Genes (1):
- EPHA1 (EPH receptor A1)
